GO term: eRF1 methyltransferase complex
Species: Dictyostelium discoideum
Database: Gene Ontology annotations
Description: A protein complex required for the methylation of a glutamine (Gln) residue in the protein release factor eRF1. In S. cerevisiae, this complex consists of at least Trm112p and Mtq2p.
Identifier: GO:0035657
Synonyms: eRF1 MTase complex
Parent terms: is a methyltransferase complex
Aspect: cellular component
Evidence codes: IBA biological aspect of ancestor

Genes annotated directly (1):
- DDB_G0292048 (hypothetical protein): part of, IBA
